# DNA replication, synthesis of primer

Organism: Aspergillus nidulans FGSC A4
Source: Gene Ontology annotations
Aspect: biological process
Evidence codes: IBA biological aspect of ancestor; IEA electronic annotation

The synthesis of a short nucleotide polymer using one strand of unwound DNA as a template. The product is usually a RNA molecule between 4-15 nucleotides long that provides a free 3'-OH that can be extended by DNA-directed DNA polymerases. In certain conditions, for example in response to DNA damage, some primases synthesize a DNA primer.

Genes annotated directly (2):
- ANIA_03033 (DNA primase subunit PRI1): involved in, IBA; IEA
- ANIA_00260 (DNA primase subunit PRI2): involved in, IBA; IEA

Identifier: GO:0006269
Parent terms: is a RNA biosynthetic process; part of DNA-templated DNA replication
